NPTN (Homo sapiens): relations recorded in curated interaction databases

NPTN interacts with ABCB6 (BioGRID) [PMID 31536960]; ABHD6 (BioGRID) [PMID 33961781]; ACAD10 (BioGRID) [PMID 33961781]; ACTA2 (BioGRID) [PMID 33961781]; ACTBL2 (BioGRID) [PMID 33961781]; AGPAT5 (BioGRID) [PMID 33961781]; AGTR1 (IntAct/BioGRID) [PMID 28298427]; AK4 (BioGRID) [PMID 33961781]; ANAPC2 (BioGRID) [PMID 33961781]; ANKRD44 (BioGRID) [PMID 33961781]; AP5Z1 (BioGRID) [PMID 33961781]; APOE (BioGRID) [PMID 33961781]; APOL2 (BioGRID) [PMID 33961781]; ARFGEF1 (BioGRID) [PMID 33961781]; ARFGEF2 (BioGRID) [PMID 33961781]; ARFGEF3 (BioGRID) [PMID 33961781]; ARMC6 (BioGRID) [PMID 33961781]; ATM (BioGRID) [PMID 33961781]; ATP2A1 (BioGRID) [PMID 31536960, 33961781]; ATP2A2 (BioGRID) [PMID 31536960]; ATP2B1 (BioGRID) [PMID 33961781, 35271311]; ATP2B2 (BioGRID) [PMID 33961781]; ATP2B3 (BioGRID) [PMID 33961781]; ATP2B4 (BioGRID) [PMID 33961781]; ATP6V1H (BioGRID) [PMID 33961781].
NPTN interacts with ATR (BioGRID) [PMID 33961781]; BCL2L13 (BioGRID) [PMID 31536960]; BDH1 (BioGRID) [PMID 33961781]; BRAT1 (BioGRID) [PMID 33961781]; BRINP2 (BioGRID) [PMID 33961781]; BSG (BioGRID) [PMID 31536960]; BTAF1 (BioGRID) [PMID 33961781]; BZW2 (BioGRID) [PMID 33961781]; C17orf75 (BioGRID) [PMID 33961781]; C17orf78 (BioGRID) [PMID 33961781]; CAND2 (BioGRID) [PMID 33961781]; CANX (BioGRID) [PMID 31536960, 35271311]; CERS5 (BioGRID) [PMID 33961781]; CIP2A (BioGRID) [PMID 33961781]; CLTCL1 (BioGRID) [PMID 33961781]; COG1 (BioGRID) [PMID 33961781]; COG2 (BioGRID) [PMID 33961781]; COG3 (BioGRID) [PMID 33961781]; COG4 (BioGRID) [PMID 33961781]; COG5 (BioGRID) [PMID 33961781]; COG6 (BioGRID) [PMID 33961781]; COG7 (BioGRID) [PMID 33961781]; COG8 (BioGRID) [PMID 33961781]; COQ5 (BioGRID) [PMID 33961781]; COQ8B (BioGRID) [PMID 33961781].
NPTN interacts with CPT1A (BioGRID) [PMID 33961781]; CSE1L (BioGRID) [PMID 33961781]; CYB5B (BioGRID) [PMID 31536960]; CYSRT1 (IntAct) [PMID 32296183]; D2HGDH (BioGRID) [PMID 33961781]; DDX19B (BioGRID) [PMID 33961781]; DDX20 (BioGRID) [PMID 33961781]; DHRS7 (BioGRID) [PMID 33961781]; DMXL2 (BioGRID) [PMID 33961781]; DNAAF5 (BioGRID) [PMID 33961781]; DOCK4 (BioGRID) [PMID 33961781]; DOP1A (BioGRID) [PMID 33961781]; DOP1B (BioGRID) [PMID 33961781]; DPH6 (BioGRID) [PMID 33961781]; DSTYK (BioGRID) [PMID 33961781]; DYNC2H1 (BioGRID) [PMID 33961781]; DYNC2LI1 (BioGRID) [PMID 33961781]; EARS2 (BioGRID) [PMID 33961781]; ECPAS (BioGRID) [PMID 33961781]; EDC4 (BioGRID) [PMID 33961781]; EXOC2 (BioGRID) [PMID 33961781]; EXOC5 (BioGRID) [PMID 33961781]; EXOC6 (BioGRID) [PMID 33961781]; EXOC7 (BioGRID) [PMID 33961781]; FAM118B (BioGRID) [PMID 33961781].
NPTN interacts with FAM174A (BioGRID) [PMID 33961781]; FAM210A (BioGRID) [PMID 33961781]; FANCA (BioGRID) [PMID 33961781]; FANCD2 (BioGRID) [PMID 33961781]; FANCG (BioGRID) [PMID 33961781]; FASTKD1 (BioGRID) [PMID 33961781]; FASTKD5 (BioGRID) [PMID 33961781]; FBXL12 (BioGRID) [PMID 33961781]; FBXO6 (BioGRID) [PMID 22268729, 32409323]; FCSK (BioGRID) [PMID 33961781]; FHOD1 (BioGRID) [PMID 33961781]; FIG4 (BioGRID) [PMID 33961781]; FOCAD (BioGRID) [PMID 33961781]; GANAB (BioGRID) [PMID 33961781]; GBF1 (BioGRID) [PMID 33961781]; GCFC2 (BioGRID) [PMID 33961781]; GCN1 (BioGRID) [PMID 33961781]; GEMIN4 (BioGRID) [PMID 33961781]; GEMIN5 (BioGRID) [PMID 33961781]; GFM2 (BioGRID) [PMID 33961781]; GNPAT (BioGRID) [PMID 33961781]; HEATR1 (BioGRID) [PMID 33961781]; HEATR5B (BioGRID) [PMID 33961781]; HEATR6 (BioGRID) [PMID 33961781]; HEMK1 (BioGRID) [PMID 33961781].
NPTN interacts with HNF4A (BIND) [PMID 14988562]; HRAS (BioGRID) [PMID 30639242]; HSPA12A (BioGRID) [PMID 33961781]; HTT (IntAct/BioGRID) [PMID 17500595, 32814053, 33961781]; INTS1 (BioGRID) [PMID 33961781]; INTS5 (BioGRID) [PMID 33961781]; INTS8 (BioGRID) [PMID 33961781]; IPO11 (BioGRID) [PMID 33961781]; IPO13 (BioGRID) [PMID 33961781]; IPO4 (BioGRID) [PMID 33961781]; IPO8 (BioGRID) [PMID 33961781]; KIF14 (BioGRID) [PMID 33961781]; KNTC1 (BioGRID) [PMID 33961781]; LARS2 (BioGRID) [PMID 33961781]; LCN2 (BioGRID) [PMID 33961781]; LGALS3 (BioGRID) [PMID 26186194, 33961781]; LGALS8 (BioGRID) [PMID 33961781]; LGALS9 (BioGRID) [PMID 33961781]; LMBR1L (BioGRID) [PMID 31073040]; LTN1 (BioGRID) [PMID 33961781]; MAD2L2 (IntAct/BioGRID) [PMID 29656893, 30022168]; MAPT (IntAct) [PMID 35063084]; MDN1 (BioGRID) [PMID 33961781]; MFN1 (BioGRID) [PMID 33961781]; MIEF2 (BioGRID) [PMID 33961781].
NPTN interacts with MLST8 (BioGRID) [PMID 33961781]; MMS19 (BioGRID) [PMID 33961781]; MMS22L (BioGRID) [PMID 33961781]; MON2 (BioGRID) [PMID 33961781]; MROH1 (BioGRID) [PMID 33961781]; MSTO1 (BioGRID) [PMID 33961781]; MTOR (BioGRID) [PMID 33961781]; NBEAL1 (BioGRID) [PMID 33961781]; NBEAL2 (BioGRID) [PMID 33961781]; NDUFV2 (BioGRID) [PMID 22939629]; NIT2 (BioGRID) [PMID 22939629]; NOC4L (BioGRID) [PMID 33961781]; NUP85 (BioGRID) [PMID 33961781]; OPA1 (BioGRID) [PMID 33961781]; ORC4 (BioGRID) [PMID 33961781]; P4HA1 (BioGRID) [PMID 31536960]; PDK1 (BioGRID) [PMID 33961781]; PDS5A (BioGRID) [PMID 33961781]; PDS5B (BioGRID) [PMID 33961781]; PDSS2 (BioGRID) [PMID 33961781]; PI4KA (BioGRID) [PMID 33961781]; PICK1 (BioGRID) [PMID 33961781]; PIKFYVE (BioGRID) [PMID 33961781]; PLEKHG4 (BioGRID) [PMID 33961781]; PRAME (BioGRID) [PMID 33961781].
NPTN interacts with PRKN (BioGRID) [PMID 35256949]; PRNP (BioGRID) [PMID 36543142]; PYCR1 (BioGRID) [PMID 33961781]; RAB38 (BioGRID) [PMID 33961781]; RAD17 (BioGRID) [PMID 33961781]; RANBP17 (BioGRID) [PMID 33961781]; RELT (BioGRID) [PMID 33961781]; RHOB (BioGRID) [PMID 34079125]; RINT1 (BioGRID) [PMID 33961781]; RNF213 (BioGRID) [PMID 33961781]; RNF4 (BioGRID) [PMID 29180619]; RPS6KA4 (BioGRID) [PMID 33961781]; RRN3 (BioGRID) [PMID 33961781]; RRP1 (BioGRID) [PMID 33961781]; RTL8C (BioGRID) [PMID 33961781]; RUFY2 (BioGRID) [PMID 33961781]; RUSC1 (BioGRID) [PMID 33961781]; S100A7A (BioGRID) [PMID 33961781]; SARM1 (BioGRID) [PMID 33961781]; SCAI (BioGRID) [PMID 33961781]; SEC14L1 (BioGRID) [PMID 33961781]; SEC61B (BioGRID) [PMID 32788342]; SERPINB3 (BioGRID) [PMID 33961781]; SERPINB4 (BioGRID) [PMID 33961781]; SETX (BioGRID) [PMID 33961781].
NPTN interacts with SFXN2 (BioGRID) [PMID 33961781]; SFXN3 (BioGRID) [PMID 33961781]; SGSM3 (BioGRID) [PMID 33961781]; SIMC1 (BioGRID) [PMID 33961781]; SLC25A19 (BioGRID) [PMID 33961781]; SLC25A29 (BioGRID) [PMID 33961781]; SLC25A33 (BioGRID) [PMID 33961781]; SLC25A4 (BioGRID) [PMID 33961781]; SLC25A5 (BioGRID) [PMID 22939629]; SLC25A6 (BioGRID) [PMID 33961781]; SMG1 (BioGRID) [PMID 33961781]; SMG8 (BioGRID) [PMID 33961781]; SNX27 (BioGRID) [PMID 34315543]; SNX5 (BioGRID) [PMID 33961781]; SPG11 (BioGRID) [PMID 33961781]; SPNS1 (BioGRID) [PMID 31536960]; SRPRB (BioGRID) [PMID 33961781]; STAG1 (BioGRID) [PMID 33961781]; STAG2 (BioGRID) [PMID 33961781]; STK26 (BioGRID) [PMID 33961781]; SUGCT (BioGRID) [PMID 33961781]; SURF2 (IntAct/BioGRID) [PMID 21900206]; SYMPK (BioGRID) [PMID 33961781]; TARBP1 (BioGRID) [PMID 33961781]; TBCD (BioGRID) [PMID 33961781].
NPTN interacts with TBRG4 (BioGRID) [PMID 33961781]; TEDC1 (BioGRID) [PMID 33961781]; TELO2 (BioGRID) [PMID 33961781]; TFB2M (BioGRID) [PMID 33961781]; TGOLN2 (BioGRID) [PMID 35696571]; THADA (BioGRID) [PMID 33961781]; TMEM87A (BioGRID) [PMID 33961781]; TNFAIP2 (BioGRID) [PMID 33961781]; TNFAIP8L2 (BioGRID) [PMID 33961781]; TNPO1 (BioGRID) [PMID 33961781]; TNPO2 (BioGRID) [PMID 33961781]; TNPO3 (BioGRID) [PMID 33961781]; TONSL (BioGRID) [PMID 33961781]; TRIM67 (BioGRID) [PMID 36215168]; TSC1 (BioGRID) [PMID 33961781]; TSC2 (BioGRID) [PMID 33961781]; TSPYL1 (BioGRID) [PMID 33961781]; TTC28 (BioGRID) [PMID 33961781]; TTI1 (BioGRID) [PMID 33961781]; TTI2 (BioGRID) [PMID 33961781]; TTK (BioGRID) [PMID 33961781]; TUBA1A (BioGRID) [PMID 33961781]; TUBA1C (BioGRID) [PMID 33961781]; TUBA4A (BioGRID) [PMID 33961781]; TUBB3 (BioGRID) [PMID 33961781].
NPTN interacts with TUBB8 (BioGRID) [PMID 33961781]; TXNDC11 (BioGRID) [PMID 33961781]; UBC (BioGRID) [PMID 28190767]; UBXN1 (BioGRID) [PMID 22939629]; UCKL1 (BioGRID) [PMID 33961781]; USP11 (BioGRID) [PMID 36490346]; USP24 (BioGRID) [PMID 33961781]; UTP20 (BioGRID) [PMID 33961781]; VAC14 (BioGRID) [PMID 33961781]; VMA21 (BioGRID) [PMID 22939629]; VPS50 (BioGRID) [PMID 33961781]; VPS51 (BioGRID) [PMID 33961781]; WDR35 (BioGRID) [PMID 33961781]; XPO1 (BioGRID) [PMID 33961781]; XPO4 (BioGRID) [PMID 33961781]; XPO5 (BioGRID) [PMID 33961781]; XPO6 (BioGRID) [PMID 33961781]; XPO7 (BioGRID) [PMID 33961781]; XRCC3 (BioGRID) [PMID 33961781]; ZFYVE26 (BioGRID) [PMID 33961781]; ZW10 (BioGRID) [PMID 33961781]; ZWILCH (BioGRID) [PMID 33961781].